# sensory perception of hot stimulus

Organism: Rattus norvegicus
Source: Gene Ontology annotations
Aspect: biological process
Evidence codes: IDA direct assay

The series of events required for an organism to receive a hot temperature stimulus, convert it to a molecular signal, and recognize and characterize the signal.

Genes annotated directly (2):
- Grm5 (glutamate metabotropic receptor 5): involved in, IDA PMID:23026060
- Ngf (nerve growth factor): involved in, IDA PMID:27392124

Further genes annotated to more specific terms (1):
Wdr47

Identifier: GO:0062036
Parent terms: is a thermoception
Child terms with annotated genes: detection of hot stimulus involved in thermoception (1)
